Cell type: Neuron, Brain, Medulloblastoma
Species: Mus musculus
Database: CellMarker 2.0
Cell Ontology: CL:0000540
Papers: Enhancing CDK4/6 inhibitor therapy for medulloblastoma using nanoparticle delivery and scRNA-seq-guided combination with sapanisertib. Science advances 2022 (PMID 35080986)
Tissue: Brain
Condition: Medulloblastoma

Marker genes (2):
- Meg3 (maternally expressed 3): experiment (PMID 35080986)
- Neurod1 (neurogenic differentiation 1): experiment (PMID 35080986)
